Organism: Mus musculus
Source: Enrichr library MGI Mammalian Phenotype 2017
Set type: genes associated with a phenotype

Genes (45):
- Ifng (interferon gamma)
- Rel (Rel proto-oncogene, NFKB subunit)
- Dll1 (delta like canonical Notch ligand 1)
- Ighm (immunoglobulin heavy constant mu)
- Sppl2a (signal peptide peptidase like 2A)
- Il6st (interleukin 6 signal transducer)
- Nedd4 (neural precursor cell expressed, developmentally down-regulated 4)
- Il21r (interleukin 21 receptor)
- Lig4 (ligase IV, DNA, ATP-dependent)
- Vav2 (vav guanine nucleotide exchange factor 2)
- Fcer1g (Fc receptor, IgE, high affinity I, gamma polypeptide)
- Cd40 (CD40 antigen)
- Nfatc1 (nuclear factor of activated T cells, cytoplasmic, calcineurin dependent 1)
- Rif1 (replication timing regulatory factor 1)
- Hoxc4 (homeobox C4)
- Cd79a (CD79A antigen (immunoglobulin-associated alpha))
- Igh-J (immunoglobulin heavy chain, joining region)
- Cd19 (CD19 antigen)
- Avpr1a (arginine vasopressin receptor 1A)
- Pou2af1 (POU domain, class 2, associating factor 1)
- Rbm4 (RNA binding motif protein 4)
- Cd40lg (CD40 ligand)
- Map4k3 (mitogen-activated protein kinase kinase kinase kinase 3)
- Itpkb (inositol 1,4,5-trisphosphate 3-kinase B)
- Spib (Spi-B transcription factor (Spi-1/PU.1 related))
- Syk (spleen tyrosine kinase)
- Aicda (activation-induced cytidine deaminase)
- Igll1 (immunoglobulin lambda-like polypeptide 1)
- Smc6 (structural maintenance of chromosomes 6)
- Nfkbia (nuclear factor of kappa light polypeptide gene enhancer in B cells inhibitor, alpha)
- Icosl (icos ligand)
- Cd83 (CD83 antigen)
- Cr2 (complement receptor 2)
- Rnf8 (ring finger protein 8)
- Ikzf3 (IKAROS family zinc finger 3)
- Map3k14 (mitogen-activated protein kinase kinase kinase 14)
- Bach2 (BTB and CNC homology, basic leucine zipper transcription factor 2)
- Pik3cd (phosphatidylinositol-4,5-bisphosphate 3-kinase catalytic subunit delta)
- Tnfrsf13c (tumor necrosis factor receptor superfamily, member 13c)
- Pax5 (paired box 5)
- Myd88 (myeloid differentiation primary response gene 88)
- Gcnt3 (glucosaminyl (N-acetyl) transferase 3, mucin type)
- Nfkb2 (nuclear factor of kappa light polypeptide gene enhancer in B cells 2, p49/p100)
- Ly86 (lymphocyte antigen 86)
- Sytl1 (synaptotagmin-like 1)

Gene list: MP:0008497 decreased IgG2b level
